Hydroflumethiazide
Homo sapiens, Enrichr library MAGMA Drugs and Diseases

Set type: genes mapped to variants associated with a trait
Resource: https://github.com/nybell/drugsets/tree/main/DATA/GENESETS

Genes (10):
- ATP1A1 (ATPase Na+/K+ transporting subunit alpha 1)
- CA1 (carbonic anhydrase 1)
- CA12 (carbonic anhydrase 12)
- CA2 (carbonic anhydrase 2)
- CA4 (carbonic anhydrase 4)
- CA9 (carbonic anhydrase 9)
- KCNMA1 (potassium calcium-activated channel subfamily M alpha 1)
- KDM4E (lysine demethylase 4E)
- SLC12A1 (solute carrier family 12 member 1)
- SLC12A3 (solute carrier family 12 member 3)
